Organism: Sus scrofa
Source: Gene Ontology annotations
Aspect: biological process
Evidence codes: IEA electronic annotation

Genes annotated directly (2):
- XCL1 (chemokine (C motif) ligand 1): involved in, IEA
- CCR2 (C-C motif chemokine receptor 2): involved in, IEA

GO term: positive regulation of thymocyte migration
Any process that activates or increases the frequency, rate or extent of thymocyte migration.
Identifier: GO:2000412
Synonyms: positive regulation of thymic lymphocyte migration
Parent terms: is a positive regulation of T cell migration; is a regulation of thymocyte migration
Regulates: positively regulates thymocyte migration
